cytokine-mediated signaling pathway
Bos taurus, Gene Ontology annotations

The series of molecular signals initiated by the binding of a cytokine to a receptor on the surface of a cell, and ending with the regulation of a downstream cellular process, e.g. transcription.

Identifier: GO:0019221
Synonyms: cytokine and chemokine mediated signaling pathway; cytokine mediated signalling pathway
Parent terms: is a cell surface receptor signaling pathway; part of cellular response to cytokine stimulus
Child terms with annotated genes: tumor necrosis factor-mediated signaling pathway (33); leptin-mediated signaling pathway (7); adiponectin-activated signaling pathway (3); interleukin-18-mediated signaling pathway (4); macrophage migration inhibitory factor signaling pathway (1); interleukin-12-mediated signaling pathway (6); interleukin-15-mediated signaling pathway (7); interleukin-4-mediated signaling pathway (3); interleukin-13-mediated signaling pathway (3); interleukin-5-mediated signaling pathway (4); Kit signaling pathway (2); interleukin-2-mediated signaling pathway (6); interleukin-7-mediated signaling pathway (4); interleukin-8-mediated signaling pathway (4); interleukin-9-mediated signaling pathway (4); macrophage colony-stimulating factor signaling pathway (1); interleukin-11-mediated signaling pathway (4); interleukin-23-mediated signaling pathway (7); interleukin-3-mediated signaling pathway (4); granulocyte-macrophage colony-stimulating factor signaling pathway (2); granulocyte colony-stimulating factor signaling pathway (4); prolactin signaling pathway (3); erythropoietin-mediated signaling pathway (6); oncostatin-M-mediated signaling pathway (7); interleukin-33-mediated signaling pathway (5); interleukin-17A-mediated signaling pathway (4); interleukin-34-mediated signaling pathway (1); chemokine-mediated signaling pathway (63); interleukin-6-mediated signaling pathway (10); interleukin-27-mediated signaling pathway (6); ciliary neurotrophic factor-mediated signaling pathway (8); interleukin-1-mediated signaling pathway (14); interleukin-17-mediated signaling pathway (11); interleukin-10-mediated signaling pathway (5); interleukin-19-mediated signaling pathway (3); interleukin-22-mediated signaling pathway (2); interferon-mediated signaling pathway (47)
Aspect: biological process
Evidence codes: IBA biological aspect of ancestor; IEA electronic annotation; ISA sequence alignment; ISS sequence or structural similarity

Genes annotated directly (11):
- CSF2RA (colony stimulating factor 2 receptor subunit alpha): involved in, IEA; IBA
- GHR (growth hormone receptor): involved in, IEA; IBA
- FKBP1A (FKBP prolyl isomerase 1A): involved in, ISA PMID:11341768
- EDA (ectodysplasin A): involved in, ISS; IEA
- STAT5B (signal transducer and activator of transcription 5B): involved in, IBA; ISS
- KIT (KIT proto-oncogene, receptor tyrosine kinase): involved in, ISS
- PRLR (prolactin receptor): involved in, IEA; IBA
- STAT5A (signal transducer and activator of transcription 5A): involved in, ISS; IBA
- TNFRSF1A (TNF receptor superfamily member 1A): involved in, ISS
- IRF5 (interferon regulatory factor 5): involved in, IEA; ISS; IBA
- PF4 (platelet factor 4): involved in, ISS

Genes annotated directly: involved in, IBA; IEA (9):
IL6ST, IL1B, JAK3, IRAK4, IL31RA, TYK2, EDAR, SOCS5, STAT6

Genes annotated directly: involved in, IBA (34):
- A0A3Q1LRK4
- A0A3Q1LWA7
- CISH (cytokine inducible SH2 containing protein)
- E1BNM1
- F1MPZ4
- F3 (coagulation factor III, tissue factor)
- FLT3 (fms related receptor tyrosine kinase 3)
- IFNGR1 (interferon gamma receptor 1)
- IFNGR2 (interferon gamma receptor 2)
- IFNLR1 (interferon lambda receptor 1)
- IL10RA (interleukin 10 receptor subunit alpha)
- IL12RB1 (interleukin 12 receptor subunit beta 1)
- IL12RB2 (interleukin 12 receptor subunit beta 2)
- IL13RA2 (interleukin 13 receptor subunit alpha 2)
- IL18 (interleukin 18)
- IL1A (interleukin 1 alpha)
- IL1RAP (interleukin 1 receptor accessory protein)
- IL20RA (interleukin 20 receptor subunit alpha)
- IL21R (interleukin 21 receptor)
- IL22RA1 (interleukin 22 receptor subunit alpha 1)
- IL22RA2 (interleukin 22 receptor subunit alpha 2)
- IL23R (interleukin 23 receptor)
- IL2RG (interleukin 2 receptor subunit gamma)
- IL36G (interleukin 36 gamma)
- IL37 (interleukin 37)
- IL3RA (interleukin 3 receptor subunit alpha)
- LEPR (leptin receptor)
- LIFR (LIF receptor subunit alpha)
- LOC529792 (cytokine receptor like factor 2)
- P3R3URF (PIK3R3 upstream open reading frame)
- SOCS1 (suppressor of cytokine signaling 1)
- SOCS2 (suppressor of cytokine signaling 2)
- SOCS3 (suppressor of cytokine signaling 3)
- SOCS4 (suppressor of cytokine signaling 4)

Genes annotated directly: involved in, IEA (41):
- CCL2 (chemokine (C-C motif) ligand 2)
- CRLF1 (cytokine receptor like factor 1)
- IRS1 (insulin receptor substrate 1)
- SLC1A1 (solute carrier family 1 member 1)
- CNTFR (ciliary neurotrophic factor receptor)
- IL10RB (interleukin 10 receptor subunit beta)
- IL1RAPL2 (interleukin 1 receptor accessory protein like 2)
- OSMR (oncostatin M receptor)
- IL9R (interleukin 9 receptor)
- NFKBIZ (NFKB inhibitor zeta)
- JAK1 (Janus kinase 1)
- IL1RAPL1 (interleukin 1 receptor accessory protein like 1)
- STAT3 (signal transducer and activator of transcription 3)
- IL4R (interleukin 4 receptor)
- IFNAR1 (interferon alpha and beta receptor subunit 1)
- IL17RB (interleukin 17 receptor B)
- JAK2 (Janus kinase 2)
- IL11RA (interleukin 11 receptor subunit alpha)
- IL17RD (interleukin 17 receptor D)
- IFNK (interferon kappa)
- IL36R (interleukin 36 receptor)
- CD44 (CD44 molecule)
- CSF2RB (colony stimulating factor 2 receptor subunit beta)
- NUMBL (NUMB like endocytic adaptor protein)
- TRAF5 (TNF receptor associated factor 5)
- IL12B (interleukin 12B)
- CSF1R (colony stimulating factor 1 receptor)
- TRAF3IP2 (TRAF3 interacting protein 2)
- FER (FER tyrosine kinase)
- TNFSF11 (TNF superfamily member 11)
- EBI3 (Epstein-Barr virus induced 3)
- IL6 (interleukin 6)
- IL6R (interleukin 6 receptor)
- CSF3R (colony stimulating factor 3 receptor)
- EDN2 (endothelin 2)
- DUOX1 (dual oxidase 1)
- IL1R2 (interleukin 1 receptor type 2)
- RELA (RELA proto-oncogene, NF-kB subunit)
- CX3CR1 (C-X3-C motif chemokine receptor 1)
- EREG (epiregulin)
- IRAK3 (interleukin 1 receptor associated kinase 3)

Further genes annotated to more specific terms (198):
A0A3Q1LPD3, A0A3Q1MA43, A0A3Q1MPC7, A0AAA9TJD5, ACKR1, ACKR2, ACKR4, ADIPOR2, AKT1, APPL2, ARRB2, BBS2, BBS4, BIRC2, BIRC3, CCL11, CCL21, CCL26, CCL3, CCL4, CCL5, CCL8, CCR1, CCR10, CCR2,
CCR3, CCR4, CCR5, CCR6, CCR7, CCR8, CCR9, CCRL2, CD4, CD70, CD74, CEBPA, CHUK, CIB1, CNTF, COMMD7, CSF2, CSF3, CSNK2B, CTF1, CTR9, CXCL10, CXCL11, CXCL17, CXCL8,
CXCL9, CXCR1, CXCR2, CXCR3, CXCR4, CXCR5, CXCR6, EDA2R, ENTREP1, EPO, EPOR, FAS, FCER1G, FOXC1, FOXO3, GNAI1, GPR25, GPR75, HAX1, HCLS1, IFN-TAU, IFN-tau-c1, IFNAA, IFNAB, IFNAC,
IFNAD, IFNAG, IFNAH, IFNAR2, IFNB1, IFNB2, IFNB3, IFNE, IFNG, IFNT2, IFNT3, IFNW1, IKBKB, IKBKE, IL10, IL11, IL12A, IL13, IL13RA1, IL15, IL15RA, IL17A, IL17RA, IL17RC, IL17RE,
IL17REL, IL18R1, IL18RAP, IL19, IL1R1, IL2, IL20RB, IL23A, IL27, IL27RA, IL2RA, IL2RB, IL3, IL33R, IL4, IL5, IL5RA, IL7, IL7R, IL9, ILK, INFAF, IRAK1, IRAK2, IRF1,
IRF7, JAGN1, LEP, LOC100297044, LOC112441484, LOC112443512, LOC112444847, LOC112445660, LOC112447878, LOC132345931, LOC504773, LOC508666, LOC523244, LOC523509, LOC529196, LOC616364, LOC618947, LOC781948, LOC783912, LOC784525, LYN, MAPK3, MAS1, MKKS, MPL,
NOTCH1, NSMAF, OAS1X, OAS1Y, OAS2, OASL, OSM, OXSR1, P07348, P80343, PIK3CA, PTK2B, PYCARD, RAF1, RBM15, RHEX, RPS6KA4, SH2B3, SIN3A, SIRT1, SRC, ST18, STAT1, STAT2, SYK,
TFF2, THPO, TNF, TNFRSF11A, TNFRSF13C, TNFRSF17, TNFRSF18, TNFRSF1B, TNFRSF4, TNFSF18, TNIP2, TRADD, TRAF2, TRAF3, TRAF6, TRIM65, TXNDC17, USP25, WBP1L, WNK1, XCL2, XCR1, YAP1
